microRNA set: B-WICH complex positively regulates rRNA expression
Species: Homo sapiens
Database: miEAA, miRPathDB Reactome mature

microRNAs (38):
- hsa-miR-1306-3p
- hsa-miR-138-5p
- hsa-miR-6748-5p
- hsa-miR-5004-3p
- hsa-miR-194-5p
- hsa-miR-6839-3p
- hsa-miR-5693
- hsa-miR-363-5p
- hsa-miR-1293
- hsa-miR-629-5p
- hsa-miR-146a-3p
- hsa-miR-92a-3p
- hsa-miR-8057
- hsa-miR-133a-5p
- hsa-miR-3935
- hsa-miR-6766-5p
- hsa-miR-6745
- hsa-let-7b-5p
- hsa-miR-1238-5p
- hsa-miR-1276
- hsa-miR-1287-5p
- hsa-miR-6822-3p
- hsa-miR-3940-5p
- hsa-miR-6756-5p
- hsa-miR-652-3p
- hsa-miR-100-5p
- hsa-miR-6802-5p
- hsa-miR-615-3p
- hsa-miR-186-5p
- hsa-miR-98-5p
- hsa-miR-4766-5p
- hsa-miR-6793-5p
- hsa-miR-4758-5p
- hsa-miR-4483
- hsa-miR-744-5p
- hsa-miR-34a-5p
- hsa-miR-760
- hsa-miR-4507
